Structure: larval antennal lobe glomerulus 33b/47a
Species: Drosophila melanogaster
Database: Alliance of Genome Resources curated wild-type expression
Description: Glomerulus 33b/47a is a large glomerulus located in the larval antennal lobe (LAL), medially to glomeruli 45b and 94b. It is innervated by an axon from the larval olfactory receptor neuron Or33b/Or47a (Masuda-Nakagawa et al., 2009).
Identifier: FBbt:00100405
Parent terms: is a embryonic/larval antennal lobe glomerulus

Genes expressed here (2):
- Or47a (Odorant receptor 47a): (larval stage, in situ reporter) PMID:19502424
- Or33b (Odorant receptor 33b): (larval stage, in situ reporter) PMID:19502424
